AV node cell to bundle of His cell communication
Macaca mulatta, Gene Ontology annotations

The process that mediates interactions between an AV node cell and its surroundings that contributes to the process of the AV node cell communicating with a bundle of His cell in cardiac conduction. Encompasses interactions such as signaling or attachment between one cell and another cell, between a cell and an extracellular matrix, or between a cell and any other aspect of its environment.

Identifier: GO:0086067
Synonyms: atrioventricular node cell to bundle of His cell communication
Parent terms: is a cell communication involved in cardiac conduction
Child terms with annotated genes: AV node cell to bundle of His cell signaling (8); AV node cell to bundle of His cell communication by electrical coupling (3)
Aspect: biological process
Evidence codes: IEA electronic annotation; ISS sequence or structural similarity

Genes annotated directly (2):
- SCN5A (sodium voltage-gated channel alpha subunit 5): involved in, IEA
- CXADR (CXADR Ig-like cell adhesion molecule): involved in, ISS

Further genes annotated to more specific terms (10):
CACNA1C, CACNB2, GJA5, GJC1, GJD3, SCN10A, SCN4B, SCN8A, SCN9A, TRPM4
